Gene set: PFSK-1
Species: Homo sapiens
Database: Harmonizome dataset GDSC Cell Line Gene Expression Profiles
Description: disease: malignant primitive neuroectodermal tumor (Cell Line Ontology, CLO_0008425)
Set type: cell line
Association: gene-cell line associations by differential expression of gene across cell lines
Measurement: gene expression by microarray

High expression (211):
PTPN9, MAPK8IP3, ETV4, POLE, DIO3, HCRTR2, CDH4, DLGAP2, ADGRB1, EBF2, SHC3, MCC, ARHGEF15, ETV5, ICOSLG, GPC6, BAHD1, GPR3, CRH, LCN1, DAB1, ETV1, GK, CDC14B, MPC1,
MRPS2, ABHD17A, HDAC5, STK32B, TLL2, PIMREG, SPON2, AP2A2, PECAM1, EPHB3, HOXD12, UST, CD177, TLCD3A, COLEC11, LHX2, LRP8, CCNE1, CIC, PIWIL1, SLC1A6, SIGIRR, VGF, UBA1, ACVRL1,
ACOX2, TAF6L, CDC14A, SULT1E1, PXDN, COX8A, DNMT3B, SCNN1B, ACOX3, FLT4, PAFAH1B3, SEMA3E, PIP4K2B, LRRTM4, USP46, HIP1, PI4K2A, MAP1S, GPX3, BPI, EML3, CREBL2, PHLPP1, ROBO1, OBP2A,
NDUFA1, COL5A3, PRKAR2A, CDKN1C, ATP5ME, NF1, PAQR3, PAEP, PKNOX2, EHD3, TNMD, TIE1, CLN8, ATXN7L1, NPFFR1, VPS16, NDUFB7, TBC1D9, GAS2, VCAN, PLEKHA1, GRIP1, IGF2, MOSPD1, TNPO1,
P3H3, SNAPC2, ZNF385D, GLI3, APOC3, AVP, STK25, HCRTR1, CACNA1G, SGSM3, ANGPT2, FGFR1, PTPA, CNGB1, CCDC106, SORBS3, MTMR2, MDFIC, SOD1, ARL6IP4, PSMD13, POMC, GAMT, GLP2R, CROCC,
NCAM2, PMM1, ATXN1, ASAP3, DENND1A, CREB3L1, FAM110D, ERF, GANAB, ATP5PD, RNF128, GFRA1, ITGA10, NELL1, MRPL28, RBPJ, RIC8A, CSN1S1, EIF4E, SEPTIN11, RPA1, ATP5F1B, GPD1L, CAMK1G, TACC3,
HNRNPK, OR2J3, ANKRD55, ASTN1, BACH2, ELP6, GJA5, BRINP2, ISLR, BGN, HRAS, NPTX2, RELN, MAP2, EDNRA, NDUFS7, DMPK, ZNF460, PWP2, FNBP1L, UAP1L1, CALM2, ZNF219, CACNA2D2, TMEM160,
MXD4, HMGN3, NHEJ1, LRP1B, NDUFA2, SAC3D1, KCTD2, EMILIN1, ZNF423, ASL, PCOLCE, NDUFS3, PDZD2, KIF13B, IDI1, TCF7L2, UNC13A, CDH20, NPVF, CPZ, ELOVL6, GABBR1, ANK1, HS3ST2, TRPM8,
CDX4, CHSY1, SLC25A11, MAF, VEGFB, TMED1, TIMM13, GRM7, R3HCC1, OLFML2B, CSNK1G2

Low expression (133):
PCK2, HOXA2, PRCP, IFT57, H2BC12, ABCC1, CR1, PEX13, MINDY2, SPATA7, DAP, FKBP14, RNASEH2B, DKFZP586I1420, HK2, GSTM1, MTHFD1, H2BC12L, OSBPL3, WARS1, TSC22D3, ATP6V0A1, GSTM2, ACP6, COBLL1,
STAM2, KLHL2, RBKS, UGT2B15, RAD50, DNAJC10, INPP4A, TAGLN2, CRYL1, ACOT11, DYRK4, KPNA4, DAAM1, DECR1, FAIM, GOLGA5, APEH, PSMA6, STXBP5L, ARHGEF4, TPMT, GFOD1, CROT, PLP2, LRP5L,
ZNF552, RGS19, CXADR, SUPT3H, EFHC1, ZDHHC4, CCP110, TP53TG1, PRPF39, PLEKHA2, RASSF8, PCDHGB5, B4GALT4, DNAH7, FGF5, GADD45A, H3C10, GPR21, H2BC6, SUSD6, ISOC1, IL7, MFAP5, ZBTB14, CNNM1,
GCA, PHKA1, KLK5, LRRC8B, SEL1L, TASP1, SRP54, MPZ, EIF5A2, PARP8, LOC157562, MYCL, ZNF532, H4C1, UBE2D1, NPR2, TRIM14, BTG3, HIVEP2, GPALPP1, FA2H, GIMAP5, HAS2, IGFBP1, PELI1,
GSTO1, GMPR2, IL33R, DHRS7, H2BC7, MMP14, GOLGA8A, GCLC, EML4, DENND3, UFM1, OPHN1, LIPA, FBXO34, HOXC6, CEBPB, FRMD1, SLC9A8, KLF4, PIGV, NEDD4L, CYB561, FUT8, CEP70, SLC38A1,
MBNL2, ZNF507, PGM1, TNFRSF11B, CYP39A1, SRSF5, HSPA1A, RALGPS1
